Cell type: Granulocyte, Peritoneal fluid
Species: Homo sapiens
Database: CellMarker 2.0
Cell Ontology: CL:0000094
Papers: Mass cytometry analysis reveals a distinct immune environment in peritoneal fluid in endometriosis: a characterisation study. BMC medicine 2020 (PMID 31907005)
Tissue: Peritoneal fluid
Condition: normal

Marker genes (1):
- CD24 (CD24 molecule): experiment (PMID 31907005)
